# integral component of synaptic vesicle membrane

Organism: Homo sapiens
Source: Harmonizome dataset COMPARTMENTS Curated Protein Localization Evidence Scores
Set type: cellular component
Association: protein-cellular component associations by integrating evidence from manual literature curation
Measurement: association by literature curation

The component of the synaptic vesicle membrane consisting of gene products and protein complexes that have some part that penetrates at least one leaflet of the membrane bilayer. This component includes gene products that are buried in the bilayer with no exposure outside the bilayer. (Gene Ontology, GO_0030285)

Genes (7):
SYP GABRA2 TMEM163 SYPL1 SYPL2 SYNPR CACFD1
